# ACEMETACIN

Organism: Homo sapiens
Source: Probes & Drugs

Targets (8):
- FBXO3 (F-box protein 3): biochemical pActivity 4.8
- FFP: biochemical pActivity 4.05
- GLO1 (glyoxalase I): biochemical pActivity 4.6
- HIF1A (hypoxia inducible factor 1 subunit alpha): biochemical pActivity 6.0
- HTR1A (5-hydroxytryptamine receptor 1A): cellular pActivity 4.6
- PKM (pyruvate kinase M1/2): biochemical pActivity 4.4
- PTGS1 (prostaglandin-endoperoxide synthase 1): antagonist; biochemical pActivity 8.0
- PTGS2 (prostaglandin-endoperoxide synthase 2): antagonist; biochemical pActivity 8.0
